Organism: Homo sapiens
Source: Probes & Drugs

Targets (6):
- PTGFR (prostaglandin F receptor): agonist; biochemical pActivity 6.3
- TBXA2R (thromboxane A2 receptor): agonist; biochemical pActivity 6.5
- PTGER3 (prostaglandin E receptor 3): agonist; biochemical pActivity 9.85
- PTGER4 (prostaglandin E receptor 4): agonist; biochemical pActivity 7.75
- PTGER2 (prostaglandin E receptor 2): agonist; biochemical pActivity 5.65
- PTGER1 (prostaglandin E receptor 1): agonist; biochemical pActivity 6.4

Compound: MB-28767
